CAKI1 KIDNEY TenPx36
Homo sapiens, Enrichr library CCLE Proteomics 2020

Set type: proteins with high abundance in a cell line or tissue by mass spectrometry
Resource: https://portals.broadinstitute.org/ccle

Genes (1071):
HM13, CARD10, ARHGAP1, AKR1C1, MFSD1, RPS13, FHOD1, BIN1, COL12A1, ATG7, IGSF8, DCAF8, SULT1A1, SLC1A6, CDKL5, FCHSD1, RTN4RL2, LRRC14, DPY19L3, HARS2, TMEM120B, APH1A, ANKRD30A, RPL18, TPCN1,
SMG8, TRAM1, AKR1B15, RABAC1, GALNT14, PLPP3, AP3B1, IQSEC2, MVP, G6PD, FAM91A1, SLC30A6, EHD3, TNKS2, LIMK1, RPL4, SNX4, BOK, CHST3, AMPD2, SEZ6L, MMAA, KIFC3, ABI3BP, KCTD8,
EMC2, LYPLAL1, MTMR2, MXRA5, IFT140, RER1, BPNT2, PFKP, YIPF3, EIF5A2, GFOD2, TMEM101, WDFY3, DIRAS2, PLOD2, PGD, DCTN3, LEPROT, BRSK2, ARMC9, ARMCX1, PRKCE, SLC2A4RG, KCTD10, BICC1,
DECR2, PTP4A1, STK16, ACOX3, MAGED4, HGD, ANKRD36C, WDR19, TLR9, CYB5A, TNFAIP2, PTGDS, NIBAN1, LAYN, ARF3, TLN2, SEC22B, CCDC93, UBE3C, ABCC4, TTC13, FKRP, PRKCI, AP2A2, PAPSS2,
CA2, DISC1, GJA1, GLT8D1, SCCPDH, PSMD11, TRPM2, GNAQ, ANO10, MCU, RANBP6, GALNT2, CYBC1, MBOAT7, ITGB3, ARHGAP12, P4HB, GDPD1, REEP5, TMEM214, ELMOD2, SEC24B, PREX2, TUBA1C, ATP11B,
MAOB, CAV1, GPAT4, ARPC4, SOD2, VAT1, GNPDA1, COPZ1, IKBIP, TUBGCP4, CDC42BPB, MUL1, ARSD, ITIH4, ODR4, EPHA2, BST1, GNAI1, CAVIN1, LMAN2L, TSN, PACC1, PTDSS1, GFRA1, SULT1A3,
TSPO, SLC12A7, PYGL, PTPRJ, ARHGEF10, ACAD9, SPON2, DHDDS, KICS2, ACVR1, SYCE1, SLC39A11, COMMD9, VSIR, DCBLD2, FAM114A1, CDC16, ENAH, ANXA4, CRYAB, PLD2, MID1, PON2, ARSI, RNF121,
EMC3, PTPN13, INPPL1, VPS53, GOLT1B, TGFBRAP1, PPM1H, PBXIP1, VPS8, MGAT4B, KCTD16, GNPDA2, TMEM192, MOXD1, SLC75A1, AKR1D1, ERGIC1, USO1, STK25, RPL27, ARMC1, UTRN, ASL, FZD1, RAB15,
FMNL2, AP1G1, NOC3L, GRAMD1A, CLDN11, SLC37A3, ATG14, IVNS1ABP, PTPRM, RPL6, ARL8A, PARVA, EXOC1, AP3D1, SYS1, VAC14, INVS, CTSB, RARS1, MAP2K6, QPRT, B4GALT7, RAB3GAP2, ARL1, SLC35C1,
RAI14, EMC1, BCAP29, HEATR6, VPS35, RMDN2, PHLDA1, GASK1B, NDST1, TNS3, MON1B, AMZ2, FARP1, SLC25A44, VCAN, PNKD, ALG3, GNA11, FBXO10, ARPC2, HERC4, XYLT2, ACTR10, ARFGEF1, SPG7,
GALNT10, SNX2, ARHGEF28, SV2A, HEG1, NPEPPS, USP40, RAB24, SDC2, CYTL1, ANPEP, VPS41, RPL7A, EEF1A2, TSKU, COL18A1, USP32, SBSPON, ATP2C1, RND3, UBTD1, MGARP, TET1, ZNF611, ITPR2,
CHMP6, FHL2, OXLD1, MLYCD, RAB10, UNC45B, SEC23IP, FXR1, TBL2, TMEM47, ABCB1, RO60, IDE, TIMP2, STYK1, KIDINS220, ARMCX2, ARHGAP35, CDC23, SEC24A, MAP1B, ACSL4, GDA, CAMK2G, NDUFA6,
PHKG2, MARCHF5, PNPLA8, MXRA7, TMEM43, POR, WFS1, SLC35F5, TXNRD1, MAN2C1, TMEM245, RRAGA, BDH2, RHPN2, MRPS15, KLHL36, PRKAG2, PI4KA, TTC17, AKR1C3, EHD2, MT-ATP6, AKR1B10, FERRY3, FRMD8,
GNA13, CABLES1, ASAP1, TALDO1, MIF4GD, MYH11, SEC23A, ALDH1A1, RPL10A, TBC1D9, WWC2, RPS16, S100A10, MAP4K3, SEC61A1, SOAT1, TNPO1, AP2S1, SH3YL1, NUB1, NFIB, SFXN3, BICDL1, GCN1, DPP8,
SLC52A2, CTNNAL1, FOCAD, CPNE5, BRIX1, CSF1, FCSK, STK11, SLC26A11, COMMD10, CRTAP, SRP72, WIPI1, RPS11, ELMO2, ENGASE, PNMA8A, DPM1, GNPAT, VWA5A, RSPRY1, FGF2, ATP5F1C, PTK2, SH3BP4,
SLC39A8, SRP68, TPM2, RSU1, RRM2B, SHISA4, SH2B1, PECR, B3GALT6, RAB5B, TCF25, CLDN1, LIN28A, ATRAID, RPL26, TTC7B, ADCY5, C1S, RPTOR, VPS26C, BMP1, RNF166, SAR1A, TPST1, CPQ,
RNF135, ATP6AP1, COPA, SERINC3, PRDX6, TRADD, SELENOM, WWC1, KANK1, HAVCR1, CLSTN2, PI3, NR0B1, CHIC2, STXBP4, RASSF8, YIPF5, GFUS, SCAMP3, DMWD, CP, SOWAHD, PLTP, CCZ1, TBK1,
E2F8, PI4KAP2, DOLK, ACO1, IPO9, RGS20, PKHD1L1, RTN4, DRC10, VPS51, PYROXD2, ARMH3, KIFAP3, GSDMD, MAGED1, LACTB, HS1BP3, GPRC5C, IL18, BROX, RHBDD1, RAB5C, TFPI2, RPL18A, EPDR1,
TMEM131, A2M, RPL13A, ALG12, COX14, EIF3L, GNG12, COMMD7, ARF4, MGST1, EEF1G, COMMD4, ZDHHC17, IGFBP3, SLC12A4, RPL28, UQCRC2, TPM1, SRGAP3, DHX58, CHPF2, TLL2, CPEB3, TMCO1, FBN2,
RPAP1, VMAC, PALLD, ACTR1A, FERMT2, ASPH, SEC24D, PPP1R15B, PDPR, AP2M1, NIPAL1, GLIPR1, PSMD3, OLFML2B, CASKIN1, PDZK1IP1, TSPAN4, GSR, CAND1, DYNC1H1, AGTRAP, PYCR1, MRPS5, KIAA0513, ECHDC2,
LRPPRC, MTOR, COG8, ENTPD2, TYW5, ATP6V1C1, CPNE2, DVL3, RPL34, CUL3, NMNAT3, RUFY2, VPS13D, AP4M1, RPS6KC1, HEMK1, CASD1, TBC1D17, HPS6, SERINC1, C2CD2, MTX1, LACTB2, NACC2, NMRK1,
ANXA13, PAFAH2, GALNT8, C1RL, KIFBP, PHLDA2, IGFBP7, RAP1B, DNAJC13, AP2A1, SYNGR2, UGDH, FHIP2A, CPNE8, LIMCH1, RHEB, ABCA2, P3H2, CGB2, IFT172, ANXA6, TBC1D23, PPP1R21, WDR11, OBSCN,
SKIC3, MILR1, COG7, SACS, CD276, VMP1, CDH6, F10, SCGN, NDUFS7, HIBADH, ADGRF5, RPL3, ASB13, ALG1, COQ10B, PCDH20, TKT, USP9X, SCAMP1, GALNT13, EMILIN3, BNIP3, TUBB1, SDK2,
ZC3H7B, PCDHGB3, WASL, STK36, RAB32, DNM1, UBAC2, GPR108, FSTL1, CEL, FTSJ3, TGOLN2, PTGR1, DOK2, ARAP3, PDE2A, TMEM165, AP3S1, CTSA, STAT1, DIP2A, TESK1, C1R, UXS1, ACLY,
RDH10, CXCL1, RHOQ, APBA1, PGM1, CFAP20, CAPN2, HPCAL1, JAK1, FGD6, VPS33A, GPHRB, RNASEL, DYNC1LI2, SLC25A3, P4HA2, ACAD10, HNF1B, RAB2B, FIG4, UNC93B1, ARCN1, SSX2, SERPINE1, SNTB2,
ADCY6, EXOC6B, PGS1, AKR1B1, JOSD2, RAB3GAP1, VPS39, RPL15, POGLUT2, TM2D1, MCRIP2, GLS, ABCC1, CAMLG, HARS1, YIF1A, DCLK1, RAB2A, EHD1, SNX8, ARSL, TFPI, WWP1, ANO9, HAND2,
TFG, VPS52, CA8, MALT1, PLAU, ME1, NECTIN3, ALDH3B1, ITGB5, RRAGB, BTG3, ARPC1B, NDRG4, ITGAV, STARD3NL, SYNC, MROH1, RHOD, UFSP2, C3, UBA7, PHKB, EHHADH, SLC16A7, UGGT2,
SLC16A3, TRIM46, GAL3ST1, LRP1, UBE3B, GPX8, PSMD1, PSMD12, NDUFA9, HSD17B11, CLTC, B3GNT9, LDHA, LRRC8E, TOM1L1, KIF21A, PSME4, STK11IP, ANXA5, RAB35, RPS9, CDK18, RTN2, ZNF800, TMEM106A,
CD151, PRRG1, STXBP3, CA3, DEGS1, TARS2, CEP95, TCIRG1, HKDC1, POFUT2, CYB5R1, MRC2, HPS5, UBR4, KDELR3, PRICKLE2, SVEP1, PADI2, MYOF, EGFR, RASA3, PARVB, ERBB4, NCEH1, RWDD2B,
FLOT2, PCDHGB5, ATP11A, RAB5IF, ANKRD52, VPS9D1, LTBR, CTIF, AIDA, NCK1, IARS2, RETSAT, RPS18, ABCD3, PPME1, AGPAT3, VCAM1, APOL3, RPL7L1, TRAM2, ARMC8, FAM89A, ANKRD13C, NRP2, PXDC1,
HTT, ARHGAP28, TRIM47, ABHD4, SEC22A, RRAS, RNF213, L3HYPDH, VPS26A, UGT1A6, EPHX1, EHBP1, MAP4K5, TLR3, ACSL1, TWF2, MTMR10, GLG1, DLC1, KMO, RBM11, NAPA, ACE2, RAB1A, NNMT,
TLR2, SFT2D1, COG5, COPB2, L1CAM, PTPN14, ABCF3, RUSF1, HSPG2, NT5C2, EDEM3, TXNRD3, NBEA, RPL32, SLIT3, TTC39C, KCTD17, FNDC3B, MTARC2, ARFGEF2, MON2, CLPTM1, PZP, TRAF2, ETV1,
FBXL18, NDUFA11, VCL, VAMP7, SC5D, HP1BP3, VPS35L, IST1, RAB4A, VPS45, DENND10, PLXNA3, ABCD1, SLC25A13, LOXL2, PTPN23, DENND6A, ZDHHC7, CCDC22, PTK2B, PCDHGB7, TMEM63A, ELL2, AKTIP, SIRT7,
DOCK1, SLC25A4, UQCR10, ACSL6, SLC49A4, QARS, LRMDA, UGCG, ADH5, TRIM3, COG4, SLC12A5, PCMTD1, COL4A1, MT-ND1, DYRK1B, SLC36A1, PLCB4, DAPK3, RPL35, HSDL1, TMEM127, ENPP5, PDXK, CASK,
TBC1D2, GNAS, IFRD1, CYFIP1, RPL7, OCRL, SEC24C, PPOX, VASN, PLD1, RBPMS, YIPF6, NAT14, SURF4, CASP10, LVRN, TRIO, MYO1B, SPARC, CRYZ, PCBD1, SH3PXD2B, KLHDC4, AP4E1, RRP12,
MYO10, ACSS2, MMS19, NDUFS2, PARD3B, HSD17B4, PVR, CDC42BPA, VPS18, MFF, CRAT, SYNPO, TMEM14C, PLEKHM2, CERS2, RRAGC, G6PC3, ETFBKMT, AP3M2, COX7A2L, ANAPC5, SHOC2, PRKCB, DCAF6, COL8A1,
SNX6, SGSH, RMC1, GGCX, SLC33A1, TNPO3, RHBDF1, SVIP, GREB1, USP27X, ANXA2, DCAF8L2, LMOD1, MOB2, VPS16, HEATR5A, JMJD6, SSH3, DHRS3, PIGB, FN1, UGP2, CSRP2, PLXDC2, CAND2,
PNPLA6, GNA12, TMEM115, TFB2M, STX6, SEC31A, UBLCP1, TPK1, LRTM3, TRAPPC11, ARL6IP5, CYP7B1, RBP4, TARBP1, UTP25, ACTR2, MYO1C, PHAF1, NMT2, SND1, TTC8, AP3M1, SBDS, DNM3, COL14A1,
RAB13, SLC43A2, WASHC4, ADD1, MACROH2A1, AGO2, MFHAS1, NKX2-3, BCAS3, MGST3, TPRG1L, ATP6V0D1, TM9SF3, GLB1, GPRASP2, SLC30A5, STEAP3, SRGAP1, ABCB8, ABRAXAS2, SEC23B, CYB5D2, ANKS3, PPFIBP2, KCTD13,
AKR1C4, CYFIP2, ALDH18A1, NCKAP1, ITM2B, COPG1, ARHGEF4, PGAM1, ATP1A4, GFPT1, DNAJC11, TSC2, MYLK, PAPPA, ADCY9, ARAF, TMX2, ZNF704, PRKCA, SLC41A3, COPZ2, ANXA7, IQGAP1, MAN1B1, PHETA1,
ACSF3, KDELR1, AP2B1, CPEB4, SLC35F6, RASAL2, GBF1, ASB1, SNX24, ABCB4, CEMIP2, DGAT1, MTM1, PGGT1B, TM9SF4, TSLIG3A, ABCC3, NADSYN1, LDAF1, HPS3, IGSF1, EXOC4, VPS13A, TBCD, OSBPL10,
CYB561A3, THBS1, ITM2A, ACBD3, CST5, CAPZA2, AP1S1, SCIN, NQO1, SNAP47, COL16A1, RAD54L, MTSS2, SAA2, TMEM67, ARHGEF18, ESYT2, DNAJB6, ADD3, STK17A, LPGAT1, KBTBD4, COG1, ITGB8, SQOR,
ANKRD2, CPM, TMEM87B, CARMIL1, RNF123, COPB1, NRP1, CUL2, GNAI3, HOXA13, GSK3B, WASHC5, VPS29, BEND7, COL4A2, ZMYND11, INPP5A, DAB2, SNX17, EXOC5, CD99L2
